# HIGH CHROMOSOMAL ABERRATION FREQUENCY (CHROMOSOME TYPE)

Organism: Homo sapiens
Source: Enrichr library GWAS Catalog 2025
Set type: genes mapped to variants associated with a trait
Resource: https://www.ebi.ac.uk/gwas

Genes (9):
COPRS, EFCAB13, FTO, ITGB3, NPEPPS, RHOT1, SLC2A12, STX3, SUZ12
